Organism: Homo sapiens
Source: Alliance of Genome Resources disease annotations
Evidence codes: IAGP association of genotype and phenotype; IEA electronic annotation

Associated genes (1):
- ZFYVE26 (zinc finger FYVE-type containing 26): implicated via orthology, IEA based on Sptz (Dme), Zfyve26 (Mmu), zfyve26 (Dre) | implicated, IAGP

Disease: hereditary spastic paraplegia 15
A hereditary spastic paraplegia that has material basis in mutation in the ZFYVE26 gene on chromosome 14q24.1.
Identifier: DOID:0110768
Synonyms: autosomal recessive spastic paraplegia 15; autosomal recessive spastic paraplegia type 15; hereditary spastic paraparesis type 15; Kjellin syndrome; recessive spastic paraplegia with retinal degeneration; spastic paraplegia 15
Parent terms: is a autosomal recessive disease; is a hereditary spastic paraplegia; is a retinal degeneration
